GO term: complement receptor mediated signaling pathway
Species: Homo sapiens
Database: Gene Ontology annotations
Description: The series of molecular signals generated as a consequence of a component of the complement pathway binding to a complement receptor. Such components include both whole complement proteins and fragments of complement proteins generated through the activity of the complement pathway.
Identifier: GO:0002430
Synonyms: complement receptor mediated signalling pathway
Parent terms: is a immune response-activating cell surface receptor signaling pathway
Child terms with annotated genes: complement component C5a signaling pathway (3)
Aspect: biological process
Evidence codes: IBA biological aspect of ancestor; IDA direct assay; IEA electronic annotation; IMP mutant phenotype; ISS sequence or structural similarity

Genes annotated directly (9):
- AKT1 (AKT serine/threonine kinase 1): involved in, IDA PMID:19162005
- C3 (complement C3): involved in, IEA
- C3AR1 (complement C3a receptor 1): involved in, IDA PMID:10571060; IDA PMID:37169960; IDA PMID:37852260; IBA
- C5AR1 (complement C5a receptor 1): involved in, IDA PMID:37169960; IBA
- CR1 (complement C3b/C4b receptor 1 (Knops blood group)): involved in, IDA (occurs in T cell; part of negative regulation of cell population proliferation) PMID:16360013; IDA (occurs in B cell; part of negative regulation of plasma cell differentiation) PMID:22962438
- CR2 (complement C3d receptor 2): involved in, IEA
- GPLD1 (glycosylphosphatidylinositol specific phospholipase D1): involved in, IDA PMID:15907827; IDA PMID:19135435
- ITGAM (integrin subunit alpha M): involved in, ISS (occurs in microglial cell; occurs in dorsal lateral geniculate nucleus; occurs in post-embryonic organism)
- RGCC (regulator of cell cycle): involved in, IMP PMID:19162005; IBA

Genes annotated directly: involved in, IBA (8):
- GPR32P1 (GPR32 pseudogene 1)
- GPR33 (G protein-coupled receptor 33)
- GPR32 (G protein-coupled receptor 32)
- FPR2 (formyl peptide receptor 2)
- C5AR2 (complement C5a receptor 2)
- FPR1 (formyl peptide receptor 1)
- CMKLR1 (chemerin chemokine-like receptor 1)
- FPR3 (formyl peptide receptor 3)
